trigeminal ganglion development
Mus musculus, Gene Ontology annotations

The process whose specific outcome is the progression of a trigeminal ganglion over time, from its formation to the mature structure.

Identifier: GO:0061551
Parent terms: is a cranial ganglion development
Aspect: biological process
Evidence codes: IEA electronic annotation; IMP mutant phenotype

Genes annotated directly (5):
- Six1 (sine oculis-related homeobox 1): involved in, IMP PMID:16938278
- Six4 (sine oculis-related homeobox 4): involved in, IMP PMID:16938278
- Nrp1 (neuropilin 1): involved in, IMP PMID:18356247; IEA
- Sema3a (sema domain, immunoglobulin domain (Ig), short basic domain, secreted, (semaphorin) 3A): involved in, IMP PMID:18356247
- Nrp2 (neuropilin 2): involved in, IMP PMID:18356247; IEA
